# cellular response to glucocorticoid stimulus

Organism: Bos taurus
Source: Gene Ontology annotations
Aspect: biological process
Evidence codes: IBA biological aspect of ancestor; IDA direct assay; IEA electronic annotation; ISS sequence or structural similarity

Any process that results in a change in state or activity of a cell (in terms of movement, secretion, enzyme production, gene expression, etc.) as a result of a glucocorticoid stimulus. Glucocorticoids are hormonal C21 corticosteroids synthesized from cholesterol with the ability to bind with the cortisol receptor and trigger similar effects. Glucocorticoids act primarily on carbohydrate and protein metabolism, and have anti-inflammatory effects.

Genes annotated directly (6):
- ANXA1 (annexin A1): involved in, IBA; IEA; ISS
- SSTR2 (somatostatin receptor 2): involved in, IBA
- SSTR5 (somatostatin receptor 5): involved in, IBA
- TMSB4 (thymosin beta-4-like): involved in, IDA (causally upstream of positive regulation of neutrophil migration) PMID:10581087
- UBE2L3 (ubiquitin conjugating enzyme E2 L3): involved in, ISS
- ZFP36 (ZFP36 ring finger protein): involved in, IEA; ISS

Genes annotated directly: involved in, IEA (4):
GSK3B, NEUROD1, ZFP36L2, NR3C1

Further genes annotated to more specific terms (6):
- PCK1 (phosphoenolpyruvate carboxykinase 1)
- CASP9 (caspase 9)
- AQP1 (aquaporin 1)
- A0AAF6YHR7
- KLF9 (KLF transcription factor 9)
- PCK2 (phosphoenolpyruvate carboxykinase 2, mitochondrial)

Identifier: GO:0071385
Parent terms: is a response to glucocorticoid; is a cellular response to corticosteroid stimulus
Child terms with annotated genes: cellular response to cortisol stimulus (1); cellular response to dexamethasone stimulus (6)
